Organism: Homo sapiens
Source: CellMarker 2.0
Tissue: Carotid plaque
Condition: normal

Marker genes (1):
- ITGAL (integrin subunit alpha L): reported as LFA-1; experiment (PMID 32291511)

Cell type: Leukocyte, Carotid plaque
Cell Ontology: CL:0000738
Papers: Imaging of inflammatory cellular protagonists in human atherosclerosis: a dual-isotope SPECT approach. European journal of nuclear medicine and molecular imaging 2020 (PMID 32291511)
